Mucinous Adenocarcinoma
Homo sapiens, DisGeNET, all sources

UMLS: C0007130
Class: Neoplastic Process

Score 0.3 or more (1):
- HOXD9 (homeobox D9)

Score 0.1 to 0.3 (4):
GNAS KRAS MUC2 TP53

Score below 0.1, mostly text-mined (154):
EGFR, ERBB2, BRAF, CDKN2A, MLH1, ALK, MUC5AC, NKX2-1, H3P10, NRG1, TTF1, CD74, CDX2, CEACAM5, MUC1, PGR, ARID1A, APC, CLDN7, DCC, HIF1A, LMNA, MRC1, MSH2, PIK3CA,
STK11, VEGFA, CHST4, SATB2, CD274, KRT20, REG4, LIAT1, PLIN2, AHR, AQP1, ATOH1, CCND1, BCL2, BRCA1, CAPN1, CD44, CDKN1A, CDKN1B, CEACAM3, CEACAM7, CLDN3, CRP, CTNND1, TYMP,
EPHB2, ESR1, ETS1, FGF3, FOXM1, GATA3, GATA6, GPC3, MSH6, HDAC1, HLA-B, FOXA1, HNRNPU, HSP90AB1, IGF1, IGSF1, LEP, LGALS3, LIMS1, LTBP1, EPCAM, SMAD3, SMAD4, MAP4, MDM2,
MECP2, MET, MGMT, MMP13, MUC3A, MUC4, MYC, NOP2, NOS1, NOS2, PIK3CB, PIK3CD, PIK3CG, PIP, PMS2, PPP2R1A, MAPK1, MAP2K7, PSG2, PTEN, RAF1, RAG2, RASA1, SATB1, SLC1A2,
SLC2A1, SLC3A2, SMARCB1, SYK, TERT, TFF1, TFF3, TGFB1, TGFBI, TMPRSS2, TNR, TTR, TWIST1, UCN, XPO1, PAX8, MFAP5, TKTL1, NAPSA, CCS, SCO2, RAD50, TUBGCP3, SEPTIN9, CCR9,
HPSE, BRD8, TOMM34, CHEK2, ZHX2, TRAK1, SF3B1, SMUG1, QPCT, BAMBI, SULT4A1, SLC39A1, SGSM3, SETD2, GMNN, RSF1, RNF43, NSUN5, BCCIP, SLC12A9, INTS2, GOLPH3, NAA25, ING5, CYCSP25,
FOLH1B, MIR205, MIR373, LOC110806263
